Organism: Homo sapiens
Source: Orphanet rare diseases and associated genes

Associated genes (3):
- FGA (fibrinogen alpha chain): disease-causing germline mutation(s), PMID:18676163 PMID:17295221
- FGB (fibrinogen beta chain): disease-causing germline mutation(s), PMID:17295221
- FGG (fibrinogen gamma chain): disease-causing germline mutation(s), PMID:18676163 PMID:17295221

Disease: Familial hypofibrinogenemia
Identifier: ORPHA:101041
Parent terms: is a Congenital fibrinogen deficiency
